# autophagosome assembly

Organism: Caenorhabditis elegans
Source: Gene Ontology annotations
Aspect: biological process
Evidence codes: IBA biological aspect of ancestor; IDA direct assay; IEA electronic annotation; IMP mutant phenotype; NAS non-traceable author statement

The formation of a double membrane-bounded structure, the autophagosome, that occurs when a specialized membrane sac, called the isolation membrane, starts to enclose a portion of the cytoplasm.

Genes annotated directly (11):
- allo-1 (Allophagy receptor allo-1): involved in, IMP PMID:29255173
- atg-13 (Autophagy-related protein 13 homolog): involved in, NAS PMID:19377305; IEA
- atg-16.1 (Autophagic-related protein 16.1): involved in, IMP PMID:24185444; NAS PMID:24185444; IEA; IBA
- atg-16.2 (Autophagic-related protein 16.2): involved in, IMP PMID:24185444; NAS PMID:24185444; IEA; IBA
- atg-2 (Autophagy-related protein 2): involved in, NAS PMID:21802374; IBA
- atg-5 (Autophagy-related protein 5): involved in, IMP PMID:24185444; NAS PMID:24185444; IBA
- epg-6 (Ectopic P granules protein 6): involved in, IMP PMID:21802374; NAS PMID:21802374
- epg-7 (Autophagy-related protein 11 C-terminal domain-containing protein): involved in, IEA; IBA
- hpk-1 (Homeodomain-interacting protein kinase 1): involved in, IDA PMID:29036198
- lgg-3 (Ubiquitin-like protein atg-12): involved in, IMP PMID:24185444; NAS PMID:24185444; IEA; IBA
- unc-51 (Serine/threonine-protein kinase unc-51): involved in, NAS PMID:19377305; IBA

Genes annotated directly: involved in, IBA (20):
- vps-34 (Phosphatidylinositol 3-kinase catalytic subunit type 3)
- ZC247.1 (63 kDa sperm flagellar membrane protein)
- epg-9 (Autophagy-related protein 101)
- atg-7 (Ubiquitin-like modifier-activating enzyme ATG7)
- D2085.7 (Integrase)
- bec-1 (Beclin homolog)
- lgg-2 (Protein lgg;Protein lgg-2)
- T07F12.4 (Protein kinase domain-containing protein)
- atg-4.1 (Cysteine protease atg-4.1)
- atg-3 (Ubiquitin-like-conjugating enzyme ATG3)
- epg-8 (MRG domain-containing protein)
- rab-19 (Ras-related protein Rab-43)
- rab-1 (RAB family)
- egli-1 (Transmembrane protein 41 homolog)
- Y105C5A.24 (Protein kinase domain-containing protein)
- atg-10 (Ubiquitin-like-conjugating enzyme ATG10)
- lgg-1 (Protein lgg-1)
- emc-6 (ER membrane protein complex subunit 6)
- atg-4.2 (Cysteine protease atg-4.2)
- epg-3 (Ectopic P granules protein 3;Transmembrane protein 49)

Complexes and other annotated entities (6):
- atg-5-atg-12-atg-16.1 complex: involved in, IMP PMID:24185444
- atg-5-atg-12-atg-16.1-atg-16.2 complex: involved in, NAS PMID:24185444
- atg-5-atg-12-atg-16.2 complex: involved in, IMP PMID:24185444
- ATG12-ATG5 complex: involved in, NAS PMID:24185444
- epg-6-atg-2 complex: involved in, NAS PMID:21802374
- unc-51-atg-13 complex: involved in, NAS PMID:19377305

Further genes annotated to more specific terms (2):
atg-18, atg-9

Identifier: GO:0000045
Synonyms: autophagic vacuole assembly; autophagosome biosynthesis; autophagosome formation
Parent terms: is a organelle assembly; is a autophagosome organization
Child terms with annotated genes: protein localization to phagophore assembly site (4)
